# intracellular phosphate ion homeostasis

Organism: Bos taurus
Source: Gene Ontology annotations
Aspect: biological process
Evidence codes: IBA biological aspect of ancestor; IEA electronic annotation

A homeostatic process involved in the maintenance of a steady state level of phosphate ions within a cell.

Genes annotated directly (4):
- SLC34A2 (solute carrier family 34 member 2): involved in, IEA; IBA
- SLC34A3 (solute carrier family 34 member 3): involved in, IBA; IEA
- XPR1 (xenotropic and polytropic retrovirus receptor 1): involved in, IEA
- GCM2 (glial cells missing transcription factor 2): involved in, IEA

Identifier: GO:0030643
Synonyms: cellular phosphate ion homeostasis; intracellular Pi homeostasis
Parent terms: is a phosphate ion homeostasis; is a intracellular chemical homeostasis
